Organism: Rattus norvegicus
Source: Gene Ontology annotations
Aspect: biological process
Evidence codes: IEA electronic annotation; ISO sequence orthology

Genes annotated directly (1):
- Atp13a2 (ATPase cation transporting 13A2): involved in, IEA; ISO

Genes annotated directly: involved in, ISO (4):
- Htt (huntingtin)
- LOC120095693 (small ubiquitin-related modifier 2-like)
- Pin1 (peptidylprolyl cis/trans isomerase, NIMA-interacting 1)
- Shh (sonic hedgehog signaling molecule)

Genes annotated directly: acts upstream of or within, ISO (5):
- Nf2 (NF2, moesin-ezrin-radixin like (MERLIN) tumor suppressor)
- Lmna (lamin A/C)
- Cwh43 (cell wall biogenesis 43 C-terminal homolog)
- Rassf5 (Ras association domain family member 5)
- Lep (leptin)

Further genes annotated to more specific terms (160):
Ilrun, Pik3r2, Nvl, Cdk5rap3, Hsp90aa1, Ei24, Npm1, Dmap1, Mir145, Nf1, Tek, Tfrc, Nup62, Lamtor5, Chp2, Pkig, Mdfic, Mtor, Prkcq, Polr1a, Glul, Prkd1, Cd36, Tesk1, Mavs,
Sirt6, Sesn2, Tcf7l2, Pik3r1, Brca1, Prkcd, Hyal2, Ptpn5, Tnfrsf1a, Tgfb2, Mepce, Jak1, Rab23, Fbxo4, Parp1, Mapk14, Tert, Ins2, Cldn18, Nolc1, Efcab7, Agtr2, Lilrb4, Smo, Cdk1,
Cdh1, Cd36l1, Ubr5, Flna, Fermt2, Cdkn2a, Edn1, Ufm1, Nfkbia, Sirt1, Tgfb1, Hcls1, Akt1, Cabp1, Nmd3, Trim29, Cacnb4, Hnf4a, Tpr, Mfhas1, Rbm22, LOC134486712, Hdac3, Dclk2, Chp1,
Sigmar1, Dclk3, Ogt, Sin3a, Mcrs1, Parp9, Nutf2, Ipo5, Tardbp, Card10, App, Tgs1, Ep300, Otud7b, Ppp2ca, Pkia, Crebbp, Kat7, Wwtr1, F2, Trim28, Nup58, Limk2, Il6, Trim40,
Ipo7, Ywhae, Hnrnpm, Ngfr, Xbp1, Cops9, Akap1, Tyk2, Cd2ap, Jup, Rock1, Lzts2, Gsk3b, Bmp4, Hsp90ab1, Ptpn22, Ppp3cb, Src, Akap5, Zic1, Larp7, Dclk1, Ctnna1, Ect2, Fyn,
Ywhaz, Uaca, Jak2, Apod, Ormdl3, Bag3, Fermt1, Angpt1, Nup54, Tmem98, Yap1, Park7, Pinx1, Trim8, Dtx3l, Zc3h12a, Gli3, Fam170a, Ywhab, Ptgs2, Lats2, Cav2, Mark3, Ran, Lats1,
Stk11, Epm2a, Gper1, Eif2ak3, Maged1, Glis2, Zpr1, Mapk1, Rock2, Sumo1

GO term: regulation of protein localization to nucleus
Any process that modulates the frequency, rate or extent of protein localization to nucleus.
Identifier: GO:1900180
Synonyms: regulation of protein localisation to nucleus; regulation of protein localization in cell nucleus; regulation of protein localization in nucleus
Parent terms: is a regulation of protein localization
Regulates: regulates protein localization to nucleus
Child terms with annotated genes: regulation of protein import into nucleus (85); negative regulation of protein localization to nucleus (52); positive regulation of protein localization to nucleus (103); regulation of protein localization to nucleolus (12); regulation of protein localization to Cajal body (2)
